# SSD1

Organism: Saccharomyces cerevisiae
Source: YeastEnrichr library PPI Hubs BioGRID 2018
Set type: interaction partners of the named gene

Genes (107):
AIM4, ATG1, BRE5, CBK1, CDC28, CDC39, CHM7, CLN2, CRM1, CTS1, DBF2, DBP1, DCP2, DED1, DRS2, DSN1, EDC3, GIM3, HAL5, HEK2, HHF1, HHF2, HHT1, HHT2, HMT1,
HSK3, HSP82, INO1, IRC20, IRE1, ISW1, KEL2, LGE1, LRE1, LSM4, LSP1, MCK1, MDM1, MMR1, MPT5, NAB2, NAM7, NKP2, PAB1, PAC1, PAP1, PAT1, PCL1, PGM2, PHO85,
PKP2, PLM2, PPH3, PSK1, PSY2, PSY4, PTC7, PTK2, PUB1, PUF2, PUF3, RAD53, ROM2, RPB3, RPL16A, RPN11, RPO21, RPT5, SAP185, SAP190, SCP160, SDO1, SEC27, SIM1, SMC6,
SNF1, SPC25, SPT10, SPT21, SRO9, SSA1, SSB2, SSD1, STB6, STE20, SUN4, TEM1, TMA108, TMA46, TPK1, UBP15, UBP2, UGP1, ULP2, URN1, UTH1, UTP7, VAM6, VPS60, WHI3,
XRN1, YCK1, YCK2, YGR054W, YHL009W-A, YJL113W, ZRG8
